Gene list: chmp4b
Organism: Homo sapiens
Source: Harmonizome dataset GeneRIF Biological Term Annotations
Set type: biological term
Association: gene-biological term associations from literature-supported statements describing functions of genes
Measurement: association by literature curation
charged multivesicular body protein 4B. This gene encodes a member of the chromatin-modifying protein/charged multivesicular body protein (CHMP) protein family. The protein is part of the endosomal sorting complex required for transport (ESCRT) complex III (ESCRT-III), which functions in the sorting of endocytosed cell-surface receptors into multivesicular endosomes. The ESCRT machinery also functions in the final abscisson stage of cytokinesis and in the budding of enveloped viruses such as HIV-1. The three proteins of the CHMP4 subfamily interact with programmed cell death 6 interacting protein (PDCD6IP, also known as ALIX), which also functions in the ESCRT pathway. The CHMP4 proteins assemble into membrane-attached 5-nm filaments that form circular scaffolds and promote or stabilize outward budding. These polymers are proposed to help generate the luminal vesicles of multivesicular bodies. Mutations in this gene result in autosomal dominant posterior polar cataracts.[provided by RefSeq, Oct 2009] (NCBI Entrez Gene Database, 128866)

Genes (7):
CC2D1A, CHMP4A, CHMP4B, PDCD6IP, TSG101, VPS4A, VPS4B
